Phenotype: Abnormality of eye movement
Species: Homo sapiens
Database: Human Phenotype Ontology gene annotations
Description: An abnormality in voluntary or involuntary eye movements or their control.
Identifier: HP:0000496
Synonyms: Abnormal extraocular movement; Abnormal extraocular movements; Abnormal eye motility; Abnormal eye movement; Abnormal eye movements; Abnormal motility of the globe of the eye
Parent terms: is a Abnormal eye physiology
Child terms with annotated genes: Impaired ocular adduction (9); Abnormal conjugate eye movement (1268); Abnormal saccadic eye movements (105); Ophthalmoparesis (328); Abnormality of ocular smooth pursuit (80); Oculomotor apraxia (128); Limited extraocular movements (16); Abnormality of ocular abduction (13); Abnormal involuntary eye movements (1173); Marcus Gunn jaw winking synkinesis (13); Abnormal visual fixation (36); Compensatory head posture (12); Oculomotor synkinesis (1); Paroxysmal tonic upgaze (3)
Further genes annotated only to more specific terms: 1846

Genes with this phenotype in their diseases (79):
- PPP2R2B (protein phosphatase 2 regulatory subunit Bbeta): spinocerebellar ataxia type 12 (OMIM:604326)
- MAPT (microtubule associated protein tau): Progressive supranuclear palsy-predominant parkinsonism syndrome (ORPHA:240085, frequent)
- RNF13 (ring finger protein 13): RNF13-related severe early-onset epileptic encephalopathy (ORPHA:544503, frequent)
- TAF1 (TATA-box binding protein associated factor 1): intellectual developmental disorder, X-linked, syndromic 33 (OMIM:300966, 3/8)
- WDR45 (WD repeat domain 45): Beta-propeller protein-associated neurodegeneration (ORPHA:329284, frequent); neurodegeneration with brain iron accumulation 5 (OMIM:300894)
- TWNK (twinkle mtDNA helicase): Autosomal dominant progressive external ophthalmoplegia (ORPHA:254892, frequent)
- POLG (DNA polymerase gamma, catalytic subunit): Autosomal dominant progressive external ophthalmoplegia (ORPHA:254892, frequent)
- PRNP (prion protein (Kanno blood group)): Huntington disease-like 1 (ORPHA:157941, occasional); kuru (OMIM:245300)
- PLPBP (pyridoxal phosphate binding protein): Pyridoxine-dependent-developmental and epileptic encephalopathy (ORPHA:3006, occasional)
- HTT (huntingtin): Huntington disease (ORPHA:399, frequent); Huntington disease (OMIM:143100)
- LSM11 (LSM11, U7 small nuclear RNA associated): Aicardi-Goutières syndrome (ORPHA:51, occasional)
- RNASEH2B (ribonuclease H2 subunit B): Aicardi-Goutières syndrome (ORPHA:51, occasional)
- RS1 (retinoschisin 1): X-linked retinoschisis (ORPHA:792, very frequent)
- BLTP1 (bridge-like lipid transfer protein family member 1): Alkuraya-Kucinskas syndrome (OMIM:617822)
- RNASEH2C (ribonuclease H2 subunit C): Aicardi-Goutières syndrome (ORPHA:51, occasional)
- PNPO (pyridoxamine 5'-phosphate oxidase): Pyridoxamine-5-phosphate deficiency-developmental and epileptic encephalopathy (ORPHA:79096, frequent)
- SLC2A3 (solute carrier family 2 member 3): Huntington disease (ORPHA:399, frequent)
- RNU7-1 (RNA, U7 small nuclear 1): Aicardi-Goutières syndrome (ORPHA:51, occasional)
- PSAP (prosaposin): Encephalopathy due to prosaposin deficiency (ORPHA:139406, very frequent)
- VAMP1 (vesicle associated membrane protein 1): spastic ataxia 1 (OMIM:108600)
- CACNA2D2 (calcium voltage-gated channel auxiliary subunit alpha2delta 2): cerebellar atrophy with seizures and variable developmental delay (OMIM:618501)
- SLC18A2 (solute carrier family 18 member A2): Brain dopamine-serotonin vesicular transport disease (ORPHA:352649, very frequent)
- TREX1 (three prime repair exonuclease 1): Aicardi-Goutières syndrome (ORPHA:51, occasional)
- ATXN1 (ataxin 1): Spinocerebellar ataxia type 1 (ORPHA:98755, frequent)
- KMT2B (lysine methyltransferase 2B): dystonia 28, childhood-onset (OMIM:617284, occasional)
- ZFYVE26 (zinc finger FYVE-type containing 26): Kjellin syndrome (ORPHA:100996, occasional)
- ZNHIT3 (zinc finger HIT-type containing 3): PEHO syndrome (ORPHA:2836, very frequent)
- ATM (ATM serine/threonine kinase): Ataxia-telangiectasia (ORPHA:100, very frequent)
- PNPT1 (polyribonucleotide nucleotidyltransferase 1): Combined oxidative phosphorylation defect type 13 (ORPHA:319514, occasional); combined oxidative phosphorylation defect type 13 (OMIM:614932)
- ALDH7A1 (aldehyde dehydrogenase 7 family member A1): Pyridoxine-dependent-developmental and epileptic encephalopathy (ORPHA:3006, occasional)
- MCM3AP (minichromosome maintenance complex component 3 associated protein): peripheral neuropathy, autosomal recessive, with or without impaired intellectual development (OMIM:618124, very rare)
- LMNB1 (lamin B1): Adult-onset autosomal dominant leukodystrophy (ORPHA:99027, occasional)
- EFHC1 (EF-hand domain containing 1): Juvenile myoclonic epilepsy (ORPHA:307, frequent); Juvenile absence epilepsy (ORPHA:1941, frequent)
- IFIH1 (interferon induced with helicase C domain 1): Aicardi-Goutieres syndrome 7 (OMIM:615846, 2/5); Aicardi-Goutières syndrome (ORPHA:51, occasional)
- GABRD (gamma-aminobutyric acid type A receptor subunit delta): Juvenile myoclonic epilepsy (ORPHA:307, frequent)
- DLAT (dihydrolipoamide S-acetyltransferase): Pyruvate dehydrogenase E2 deficiency (ORPHA:79244, frequent)
- PIGT (phosphatidylinositol glycan anchor biosynthesis class T): multiple congenital anomalies-hypotonia-seizures syndrome 3 (OMIM:615398)
- JRK (Jrk helix-turn-helix protein): Juvenile myoclonic epilepsy (ORPHA:307, frequent)
- PDHA1 (pyruvate dehydrogenase E1 subunit alpha 1): pyruvate dehydrogenase E1-alpha deficiency (OMIM:312170)
- ARMC9 (armadillo repeat containing 9): Joubert syndrome 30 (OMIM:617622, 9/10)
- ATP1A3 (ATPase Na+/K+ transporting subunit alpha 3): alternating hemiplegia of childhood 2 (OMIM:614820); Cerebellar ataxia-areflexia-pes cavus-optic atrophy-sensorineural hearing loss syndrome (ORPHA:1171, occasional)
- GABRA1 (gamma-aminobutyric acid type A receptor subunit alpha1): Juvenile myoclonic epilepsy (ORPHA:307, frequent)
- MAFB (MAF bZIP transcription factor B): Duane retraction syndrome (ORPHA:233, very frequent)
- KIAA0586 (KIAA0586): Joubert syndrome 23 (OMIM:616490, 6/6)
- CILK1 (ciliogenesis associated kinase 1): Juvenile myoclonic epilepsy (ORPHA:307, frequent)
- BCAP31 (B cell receptor associated protein 31): Severe motor and intellectual disabilities-sensorineural deafness-dystonia syndrome (ORPHA:369939, occasional)
- RNASEH2A (ribonuclease H2 subunit A): Aicardi-Goutières syndrome (ORPHA:51, occasional)
- SALL4 (spalt like transcription factor 4): Duane retraction syndrome (ORPHA:233, very frequent)
- KCNQ3 (potassium voltage-gated channel subfamily Q member 3): Juvenile myoclonic epilepsy (ORPHA:307, frequent)
- ZC4H2 (zinc finger C4H2-type containing): Wieacker-Wolff syndrome (ORPHA:3454, very frequent)
- ADAR (adenosine deaminase RNA specific): Aicardi-Goutières syndrome (ORPHA:51, occasional)
- MASP1 (MBL associated serine protease 1): 3MC syndrome 1 (OMIM:257920)
- KCNJ6 (potassium inwardly rectifying channel subfamily J member 6): Keppen-Lubinsky syndrome (ORPHA:435628, frequent)
- RRM2B (ribonucleotide reductase regulatory TP53 inducible subunit M2B): Autosomal dominant progressive external ophthalmoplegia (ORPHA:254892, frequent)
- VPS13A (vacuolar protein sorting 13 homolog A): Choreoacanthocytosis (ORPHA:2388, occasional)
- PHYH (phytanoyl-CoA 2-hydroxylase): Adult Refsum disease (ORPHA:773, frequent)
- CACNB4 (calcium voltage-gated channel auxiliary subunit beta 4): Juvenile myoclonic epilepsy (ORPHA:307, frequent)
- TCTN3 (tectonic family member 3): Orofaciodigital syndrome type 4 (ORPHA:2753, very frequent); Joubert syndrome 18 (OMIM:614815, 1/8)
- ALDH4A1 (aldehyde dehydrogenase 4 family member A1): Hyperprolinemia type 2 (ORPHA:79101, occasional)
- ALS2 (alsin Rho guanine nucleotide exchange factor ALS2): Infantile-onset ascending hereditary spastic paralysis (ORPHA:293168, frequent)
- PIGA (phosphatidylinositol glycan anchor biosynthesis class A): multiple congenital anomalies-hypotonia-seizures syndrome 2 (OMIM:300868, 2/2)
- UFC1 (ubiquitin-fold modifier conjugating enzyme 1): neurodevelopmental disorder with spasticity and poor growth (OMIM:618076)
- GCH1 (GTP cyclohydrolase 1): GTP cyclohydrolase I deficiency with hyperphenylalaninemia (OMIM:233910)
- FKTN (fukutin): muscular dystrophy-dystroglycanopathy (congenital with brain and eye anomalies), type A, 4 (OMIM:253800)
- SAMHD1 (SAM and HD domain containing deoxynucleoside triphosphate triphosphohydrolase 1): Aicardi-Goutières syndrome (ORPHA:51, occasional)
- VPS41 (VPS41 subunit of HOPS complex): Autosomal recessive cerebellar ataxia-movement disorder syndrome (ORPHA:95434, frequent)
- TUBB3 (tubulin beta 3 class III): Cortical dysgenesis with pontocerebellar hypoplasia due to TUBB3 mutation (ORPHA:300570, frequent)
- POLG2 (DNA polymerase gamma 2, accessory subunit): Autosomal dominant progressive external ophthalmoplegia (ORPHA:254892, frequent)
- PEX7 (peroxisomal biogenesis factor 7): Adult Refsum disease (ORPHA:773, frequent)
- CHN1 (chimerin 1): Duane retraction syndrome (ORPHA:233, very frequent)
- SLC25A4 (solute carrier family 25 member 4): Autosomal dominant progressive external ophthalmoplegia (ORPHA:254892, frequent)
- ALDH5A1 (aldehyde dehydrogenase 5 family member A1): succinic semialdehyde dehydrogenase deficiency (OMIM:271980)
- SNAP29 (synaptosome associated protein 29): CEDNIK syndrome (ORPHA:66631, frequent)
- CLCN2 (chloride voltage-gated channel 2): Juvenile myoclonic epilepsy (ORPHA:307, frequent)
- VPS13D (vacuolar protein sorting 13 homolog D): Autosomal recessive cerebellar ataxia-movement disorder syndrome (ORPHA:95434, frequent)
- NADK2 (NAD kinase 2, mitochondrial): progressive encephalopathy with leukodystrophy due to DECR deficiency (OMIM:616034)
- COL3A1 (collagen type III alpha 1 chain): polymicrogyria with or without vascular-type Ehlers-Danlos syndrome (OMIM:618343)
- CAPN1 (calpain 1): Autosomal recessive spastic paraplegia type 76 (ORPHA:488594, occasional)
- PDHX (pyruvate dehydrogenase complex component X): pyruvate dehydrogenase E3-binding protein deficiency (OMIM:245349)

Genes in whose patients this phenotype was looked for and not seen (1):
- LGI1 : developmental and epileptic encephalopathy 121 (OMIM:621475, 0/5)
